Organism: Homo sapiens
Source: DGIdb

Targets (11):
- SCN8A (sodium voltage-gated channel alpha subunit 8): blocker; ChEMBL
- SCN4A (sodium voltage-gated channel alpha subunit 4): blocker; ChEMBL
- SCN9A (sodium voltage-gated channel alpha subunit 9): blocker; ChEMBL
- SCN1A (sodium voltage-gated channel alpha subunit 1): blocker; ChEMBL
- SCN7A (sodium voltage-gated channel alpha subunit 7): blocker; ChEMBL
- SCN10A (sodium voltage-gated channel alpha subunit 10): blocker; ChEMBL
- SCN3A (sodium voltage-gated channel alpha subunit 3): blocker; ChEMBL
- SCN11A (sodium voltage-gated channel alpha subunit 11): blocker; ChEMBL
- SCN2A (sodium voltage-gated channel alpha subunit 2): blocker; ChEMBL
- XK (X-linked Kx blood group antigen, Kell and VPS13A binding protein): TTD
- SCN5A (sodium voltage-gated channel alpha subunit 5): blocker; ChEMBL

Compound: EVENAMIDE
